laminin-111 trimer
Xenopus tropicalis, Gene Ontology annotations

A laminin complex composed of alpha1, beta1 and gamma1 polypeptide chains.

Identifier: GO:0005606
Synonyms: laminin-1 complex; laminin-111 complex
Parent terms: is a laminin trimer
Aspect: cellular component
Evidence codes: IEA electronic annotation

Genes annotated directly (1):
- lamb4 (laminin subunit beta 4): part of, IEA
